Organism: Canis lupus familiaris
Source: Gene Ontology annotations
Aspect: cellular component
Evidence codes: IEA electronic annotation

Genes annotated directly (4):
- UVRAG (UV radiation resistance associated): colocalizes with, IEA
- XRCC5 (X-ray repair cross complementing 5): part of, IEA
- XRCC6 (X-ray repair cross complementing 6): part of, IEA
- ZBTB7A (zinc finger and BTB domain containing 7A): colocalizes with, IEA

GO term: DNA-dependent protein kinase complex
A protein complex that is involved in the repair of DNA double-strand breaks and, in mammals, V(D)J recombination events. It consists of the DNA-dependent protein kinase catalytic subunit (DNA-PKcs) and the DNA end-binding heterodimer Ku.
Identifier: GO:0070418
Synonyms: DNA-PK complex; DNA-PK-Ku antigen complex
Parent terms: is a nuclear protein-containing complex; is a serine/threonine protein kinase complex
